# hsa-miR-1307-5p

Organism: Homo sapiens
Source: ENCORI (starBase), predicted sites supported by Argonaute CLIP-seq

Targets (15):
ARFGAP1 BRPF1 CDC42BPB DICER1 EDEM3 FGD6 LYPLA2 MDM4 NMT1 PIM3 PPP1R37 SBF1 SEC16A SRSF5 TMEM9B
